Organism: Homo sapiens
Source: Enrichr library PFOCR Pathways 2023
Set type: genes read from a pathway figure of a published paper
Resource: https://pfocr.wikipathways.org/

Genes (9):
C5, CA3, CXCR4, GSK3B, IRF1, TCN1, TLR1, TLR2, TLR4

Set: PMC3214273 F1
Study: PMC3214273
